IL-3 Signaling Pathway(Homo sapiens)
Homo sapiens, Harmonizome dataset WikiPathways Pathways 2014

Link: http://www.wikipathways.org/instance/WP286_r78583
Set type: pathway

Genes (49):
CXCL8 SOS1 BCL2L1 ENPP3 PIK3R1 PIK3CD SYK HCK CSF2RB FYN SHC1 CRKL VAV1 MAP2K1 MAPK1 BCL2 GAB2 CBL PIK3R2 TGFB1 AKT1 SRC MAPK8 FOS PTPN11
STAT3 JAK2 RAF1 JAK1 LYN GRB2 IL3RA RAPGEF1 STAT5B PTPN6 HRAS YWHAQ CD86 MAPK3 YWHAB STAT5A CCR3 IL3 JUN INPP5D PRKACA CD69 IL5RA BAD
